# Colorectal stem cell, Colorectum

Organism: Homo sapiens
Source: CellMarker 2.0
Tissue: Colorectum
Condition: normal

Marker genes (5):
- LGR5 (leucine rich repeat containing G protein-coupled receptor 5): review (PMID 27909729)
- DCLK1 (doublecortin like kinase 1): review (PMID 27909729)
- MSI1 (musashi RNA binding protein 1): review (PMID 27909729)
- ALDH1A1 (aldehyde dehydrogenase 1 family member A1): reported as ALDH1; review (PMID 27909729)
- ITGB1 (integrin subunit beta 1): reported as CD29; review (PMID 27909729)

Cell Ontology: CL:0000034
Papers: Self-renewal molecular mechanisms of colorectal cancer stem cells. International journal of molecular medicine 2016 (PMID 27909729)
